Set: abnormality of cerebral artery
Species: Homo sapiens
Database: Harmonizome dataset GWASdb SNP-Phenotype Associations
Description: An anomaly of a cerebral artery. The cerebral arteries comprise three main pairs of arteries and their branches, which supply the cerebrum of the brain. These are the anterior cerebral artery, the middle cerebral artery, and the posterior cerebral artery. (Human Phenotype Ontology, HP_0009145)
Link: http://jjwanglab.org/gwasdb/gwasdb2/gwasdb2/go_trait/HP:0009145
Set type: phenotype
Association: gene-phenotype associations by manual GWAS curation
Measurement: genetic association by data aggregation from genome-wide association and other genetic association studies

Genes (233):
CDKN2B-AS1, TRIM65, CNNM2, ALDH2, TRIM47, CNTNAP2, CDH13, STARD13, WBP2, EDNRA, ZFHX3, RNF213, BOLL, ADGRB3, FMNL2, ARL6IP6, PAPPA2, SLC5A4, PHF20L1, CDKAL1, SPSB4, PDCD11, ABHD2, UBE2Z, PTPRD,
TG, NUDT14, NAA40, EEF1DP3, CIMAP2, A2ML1, PDGFRL, ATP8B1, LRCH1, FBF1, CELA2A, BET1L, TRAPPC11, AFG2A, DLG2, RYR2, KCNMA1, MRPL38, NCAM1, TMEM181, NT5C2, TMPRSS15, SH3TC2, PMF1, UNC13D,
HCN4, DOCK4, UGGT2, TMEFF2, COL25A1, PTPRT, ADCY8, FNDC3B, TNR, LUZP2, TMEM71, ARNT2, UMODL1, CCDC3, SLC18A1, PRMT8, MTHFD1, TPTE2P1, ADAM17, PUM3, ZNF366, SGK1, SLC5A9, BTLA, ANO3,
NIN, LINC00474, CHRM2, RHBG, PTGDR, ACOX1, ZNF534, NLRP9, RGS13, AGMO, AKT3, CALHM1, AMZ2P1, PLPP4, PRDM16, TRPM1, PPT2, DGCR2, ASIC2, GALNT14, PZP, MCC, HHAT, DRC8, ANO6,
PPP1R36, GAD2, OTOG, CHL1, SETBP1, LEPROTL1, FOXP2, GLIS1, BCL2L2, XPNPEP1, CSMD3, UBA2, SULF1, RBM20, PITRM1, BCAN, PIKFYVE, MAP4K3, IGSF21, DACT3, LOC285692, KIRREL3, TGFA, DHX57, GRID1,
ARHGAP44, GEMIN6, MAP3K1, HEPACAM2, SEMA5A, CARINH, APBB2, CACNA1E, ARHGEF11, BCAT1, SLC25A44, GNG12, HMGA2, UBA6, TBC1D8, GRM7, ICA1L, GNA13, ST6GALNAC3, STK32B, TTC1, KCNK2, SEMA6B, NCOA2, IRF8,
THRB, GMDS, TMEM165, CALCRL, PPM1H, PIGR, MBL2, FHOD3, PRR5L, SOX5, CHSY3, PTPRZ1, FAM241B, ROBO1, PLA2G4C, PCGF6, NGEF, ST6GAL2, PKNOX1, VPS50, SLC25A37, MYO6, GYS2, PRKAB1, JAKMIP2,
HUNK, SEMA3D, AGBL1, COLGALT2, SH3PXD2A, LARGE1, LRRTM4, SRSF7, CARF, SPEG, CASC15, CETP, ARHGAP6, AK9, DRD2, EFEMP1, ARHGAP24, GALM, WASF3, RHBDD1, BFSP1, CELSR1, FGF17, PLXNA2, ABLIM1,
OSBPL8, SUPT3H, IL17RB, ITPR3, SIM1, PON2, CCDC102A, PDGFB, AKAP5, ITPRID1, PAFAH2, ZBTB1, TBX18, NINJ2, SLC4A4, TSPAN18, HIVEP3, LLGL2, CARMIL1, ADAMTS17, PIEZO1, GPSM3, CACNA2D3, CNTN5, MDS2,
SPTB, KCNK17, KCNIP4, STX2, ADAMTS6, NRXN3, RBM47, CNTN4
